GO term: TORC1 signaling
Species: Drosophila melanogaster
Database: Gene Ontology annotations
Description: A series of intracellular molecular signals mediated by TORC1; TOR (target of rapamycin) in complex with at least Raptor (regulatory-associated protein of TOR), or orthologs of, and other signaling components.
Identifier: GO:0038202
Synonyms: TORC1 signal transduction
Parent terms: is a TOR signaling
Aspect: biological process
Evidence codes: IBA biological aspect of ancestor; IDA direct assay; IMP mutant phenotype; NAS non-traceable author statement

Genes annotated directly (14):
- raptor (raptor): involved in, IMP PMID:22493059; NAS PMID:22493059; IBA
- Lamtor1 (Late endosomal/lysosomal adaptor, MAPK and MTOR activator 1): involved in, NAS PMID:20381137
- Lamtor4 (Late endosomal/lysosomal adaptor, MAPK and MTOR activator 4): involved in, NAS PMID:20381137
- S6k (Ribosomal protein S6 kinase): involved in, IDA PMID:28829944; IBA
- Lst8 (Lst8): involved in, NAS PMID:22493059
- Lamtor3 (Late endosomal/lysosomal adaptor, MAPK and MTOR activator 3): involved in, NAS PMID:20381137
- REPTOR-BP (REPTOR-binding partner): involved in, IMP PMID:25920570
- S6KL (S6 Kinase Like): involved in, IBA
- Lamtor5 (Late endosomal/lysosomal adaptor, MAPK and MTOR activator 5): involved in, NAS PMID:20381137
- S6kII (Ribosomal protein S6 kinase II): involved in, IBA
- mTor (mechanistic Target of rapamycin): involved in, IMP PMID:22493059; NAS PMID:22493059; IMP PMID:23878397; IBA
- REPTOR (Repressed by TOR): involved in, IMP PMID:25920570
- Lamtor2 (Late endosomal/lysosomal adaptor, MAPK and MTOR activator 2): involved in, NAS PMID:20381137
- JIL-1 (JIL-1 kinase): involved in, IBA

Shown not to apply (1):
- Lst8 : involved in, IMP PMID:22493059

Complexes and other annotated entities (2):
- TORC1 complex: involved in, NAS PMID:22493059
- Ragulator complex: involved in, NAS PMID:20381137
